erythrocyte differentiation
Homo sapiens, Gene Ontology annotations

The process in which a myeloid precursor cell acquires specializes features of an erythrocyte.

Identifier: GO:0030218
Synonyms: erythrocyte cell differentiation; erythropoiesis; RBC differentiation; red blood cell differentiation
Parent terms: is a myeloid cell differentiation; part of erythrocyte homeostasis
Child terms with annotated genes: enucleate erythrocyte differentiation (5); nucleate erythrocyte differentiation (2); erythrocyte development (24); definitive erythrocyte differentiation (2); primitive erythrocyte differentiation (2)
Aspect: biological process
Evidence codes: IBA biological aspect of ancestor; IDA direct assay; IEA electronic annotation; IEP expression pattern; IMP mutant phenotype; ISS sequence or structural similarity; NAS non-traceable author statement; TAS traceable author statement

Genes annotated directly (39):
- ACIN1 (apoptotic chromatin condensation inducer 1): involved in, IEP PMID:11208865
- AHSP (alpha hemoglobin stabilizing protein): involved in, IEA; IBA
- ALAS2 (5'-aminolevulinate synthase 2): involved in, NAS PMID:2050125; ISS; IEA
- ATP5IF1 (ATP synthase inhibitory factor subunit 1): involved in, IBA
- BAP1 (BRCA1 associated deubiquitinase 1): involved in, IEA
- CASP3 (caspase 3): involved in, IDA PMID:17167422; TAS PMID:18309324; IBA
- CDIN1 (CDAN1 interacting nuclease 1): involved in, IMP PMID:31191338; IBA
- DYRK3 (dual specificity tyrosine phosphorylation regulated kinase 3): involved in, IDA PMID:10779429; IEA
- EPAS1 (endothelial PAS domain protein 1): involved in, IBA
- EPO (erythropoietin): involved in, IDA PMID:15084469; IMP PMID:28283061; IBA
- FLVCR1 (FLVCR choline and heme transporter 1): acts upstream of or within, IDA PMID:23187127 | involved in, IBA; IEA
- FTH1 (ferritin heavy chain 1): involved in, NAS PMID:26776506
- FTL (ferritin light chain): involved in, NAS PMID:26776506
- GATA1 (GATA binding protein 1): involved in, IEP PMID:7678994
- GLRX5 (glutaredoxin 5): acts upstream of or within, IMP PMID:20364084
- HIPK2 (homeodomain interacting protein kinase 2): involved in, ISS PMID:20231426
- HSPA9 (heat shock protein family A (Hsp70) member 9): involved in, IMP PMID:21123823
- IKZF1 (IKAROS family zinc finger 1): involved in, IMP PMID:17934067
- INHA (inhibin subunit alpha): involved in, NAS PMID:1310063
- INHBA (inhibin subunit beta A): involved in, NAS PMID:1310063
- JAK2 (Janus kinase 2): involved in, ISS; IBA; IEA
- KCNQ1 (potassium voltage-gated channel subfamily Q member 1): involved in, IEA
- KLF1 (KLF transcription factor 1): involved in, IMP PMID:21055716
- LYN (LYN proto-oncogene, Src family tyrosine kinase): involved in, ISS
- MFHAS1 (multifunctional ROCO family signaling regulator 1): involved in, IMP PMID:23327923
- MIMS2 (mitochondrial inner membrane structural 2): involved in, IDA PMID:36374104
- MPIG6B (megakaryocyte and platelet inhibitory receptor G6b): involved in, IMP PMID:27743390
- MYB (MYB proto-oncogene, transcription factor): involved in, IMP PMID:25857263
- NCOA4 (nuclear receptor coactivator 4): involved in, NAS PMID:26776506
- PTPN2 (protein tyrosine phosphatase non-receptor type 2): involved in, ISS
- RACGAP1 (Rac GTPase activating protein 1): involved in, IMP PMID:34818416
- RCOR1 (REST corepressor 1): involved in, IEA
- RPS14 (ribosomal protein S14): involved in, IMP PMID:18202658
- RPS19 (ribosomal protein S19): acts upstream of, IMP PMID:16289379
- SELENOW (selenoprotein W): involved in, IBA
- SLC1A5 (solute carrier family 1 member 5): involved in, IMP PMID:24953180
- SLC25A38 (solute carrier family 25 member 38): involved in, IMP PMID:19412178; IEA
- TAL1 (TAL bHLH transcription factor 1, erythroid differentiation factor): involved in, IMP PMID:1396592; IEP PMID:7678994
- ZFPM1 (zinc finger protein, FOG family member 1): involved in, ISS; IBA

Genes annotated directly: involved in, ISS; IEA (6):
HCLS1 KIT KMT2E SLC25A5 UBA5 UFL1

Complexes and other annotated entities (1):
- Autophagic ferritin degradation complex: involved in, NAS PMID:26776506

Further genes annotated to more specific terms (29):
- ABCB10 (ATP binding cassette subfamily B member 10)
- CDK5RAP3 (CDK5 regulatory subunit associated protein 3)
- CEBPG (CCAAT enhancer binding protein gamma)
- DMTN (dematin actin binding protein)
- G6PD (glucose-6-phosphate dehydrogenase)
- HBA1 (hemoglobin subunit alpha 1)
- HBB (hemoglobin subunit beta)
- HBD (hemoglobin subunit delta)
- HBE1 (hemoglobin subunit epsilon 1)
- HBG1 (hemoglobin subunit gamma 1)
- HBG2 (hemoglobin subunit gamma 2)
- HBM (hemoglobin subunit mu)
- HBQ1 (hemoglobin subunit theta 1)
- HBZ (hemoglobin subunit zeta)
- HEATR3 (HEAT repeat containing 3)
- HSCB (HscB mitochondrial iron-sulfur cluster cochaperone)
- ID2 (inhibitor of DNA binding 2)
- LYAR (Ly1 antibody reactive)
- MED1 (mediator complex subunit 1)
- NCKAP1L (NCK associated protein 1 like)
- NEMP1 (nuclear envelope integral membrane protein 1)
- PLEK2 (pleckstrin 2)
- SH2B3 (SH2B adaptor protein 3)
- SLC25A40 (solute carrier family 25 member 40)
- SMIM1 (small integral membrane protein 1 (Vel blood group))
- TGFBR3 (transforming growth factor beta receptor 3)
- TSPO2 (translocator protein 2)
- VEGFA (vascular endothelial growth factor A)
- ZBTB7A (zinc finger and BTB domain containing 7A)
